GO term: Golgi ribbon formation
Species: Gallus gallus
Database: Gene Ontology annotations
Description: The formation of a continuous ribbon of interconnected Golgi stacks of flat cisternae.
Identifier: GO:0090161
Parent terms: is a Golgi organization
Aspect: biological process
Evidence codes: IBA biological aspect of ancestor; IEA electronic annotation

Genes annotated directly (1):
- OPTN (optineurin): involved in, IBA; IEA

Genes annotated directly: involved in, IEA (7):
- VAMP4 (vesicle associated membrane protein 4)
- GORASP1 (golgi reassembly stacking protein 1)
- PRMT5 (protein arginine methyltransferase 5)
- TMED5 (transmembrane p24 trafficking protein 5)
- GCC2 (GRIP and coiled-coil domain containing 2)
- TRIP11 (thyroid hormone receptor interactor 11)
- FHDC1 (FH2 domain containing 1)
